Organism: Homo sapiens
Source: GeneSigDB
Tissue: Breast
Study organism: Human
Platform: Custom cDNA Array
Source paper: PMID 16622258, SuppTable21

Genes (423):
MRPL2, WDCP, ZNF285, SEC14L2, TAF1, THNSL2, KCND1, FNTA, BRD8, ARID1A, UAP1, UBE2A, STEAP3, APIP, NANOG, ST7, ESPL1, PEPD, PDPR, POLR1D, MTPAP, TOR1B, RPP38, CHLSN, MUL1,
ELOVL5, TMEM69, POFUT2, TBC1D1, WNT5B, BMS1, COQ8B, ZNF419, LENG8, FAM219A, WDR5B, FOXC1, CRAMP1, DAB2IP, BMP4, DEPTOR, PIGS, GRAMD4, PPIL1, REEP2, RASA3, UBA1, UBTF, ETV5, SERGEF,
ZC3H10, PLAGL2, CDC16, DOP1A, MRPL30, AKR1C1, PRKCH, CDC42EP1, SUSD2, RITA1, PITPNM2, RASAL1, AKAP1, PNKP, CDK2AP1, MRS2, RRP9, ASF1B, PRAF2, SMYD3, TBC1D16, NF1, THUMPD2, ZDHHC6, SRI,
ENC1, MKRN2, RIOX2, MRPS22, NDST2, LPAR2, NFX1, PRPF18, PHC1P1, GNL2, CPAP, MEX3C, BCL6, SCYL3, FAM8A1, BLOC1S4, CHEK2, PABPC4, ICAM3, INPP4B, SP140L, PRDX1, BRAP, TIMM17B, CD27,
IARS1, CDC123, SMG9, UBQLN4, WFDC2, CHST3, UST, CD1C, PRPF6, FGA, SMU1, SETBP1, ALG1, PLPP5, MCUR1, CHMP2A, IQCB1, RAD51C, C1QTNF3, PTP4A1, NPY1R, UBAP2, SLC6A8, TP53RK, PROCR,
GRHL1, JPH4, PSME2, UTP20, GPNMB, ADCY3, RMDN3, RGS2, PECR, TRIP6, TYW1, GNG11, WRAP73, ZNF41, MRPL37, ZNF502, FBXO17, SOX9, PYROXD2, RHOBTB1, ERP44, SMC3, KAT8, NOC2L, RBCK1,
PCYOX1L, B4GALT1, LRP5, HEMK1, PLXNA1, DHRS4, GBF1, POMP, TTPAL, RSU1, P3H2, TUBGCP3, TRIM41, SGSH, COPB1, AC114737.4, DNAJC30, NRDC, PLEKHS1, MICAL1, ACTB, CEP83, BCCIP, PDE9A, DAPK2,
SIRPA, SALL2, TTC14, MINDY3, PHB1, SLC39A11, HESX1, CTTNBP2NL, PRRC2C, ZNF335, XTBD1P2, NIT1, SMURF2, HIVEP1, OBSL1, TCF3, ZNF48, CACNG4, USP12, GALK2, TCP11L1, OXSR1, FAM20A, DDX56, NMNAT1,
PEX6, C19orf33, RAB32, GNL3, CRYBB2P1, ANAPC15, GPRC5C, RASL11B, SRXN1, PSD4, PCTP, KIF16B, GNB4, PAFAH2, ZNF346, CCN1, CLEC7A, DGCR8, PSMC3IP, AGK, CCN5, PEBP1, ACSS3, SLX1A, NOA1,
NPAS2, TCFL5, NT5C, MTX2, CERS2, SLC39A14, RHOBTB3, ARSG, BHLHE40, CPXM1, ATP6V1C2, B4GALT2, MYO9A, RWDD1, MYO5A, LDLR, GPRC5A, TMEM94, ACTG2, BICRA, MPHOSPH6, SLC35B2, SRF, RPTOR, ZPR1,
NUDT5, BAK1, ATG10, PACSIN2, REN, DCTPP1, ARHGEF39, BMAL1, CREB3, GFPT2, PYGO2, KBTBD2, MPP1, MRPS30, PLCXD1, FNTB, MYBBP1A, METTL5, PHKG2, EVL, FAM114A2, ZFAND5, VIP, PTPN13, HELLS,
XRN2, VAV3, LAT, ISOC1, EPHB3, SPIDR, MTRF1, FAM149B1, STARD7, NT5C2, PSMG2, WNK2, THAP8, CACNA1H, AURKB, PLCB4, ARAF, DNAAF5, VCPKMT, C1orf56, AK9, USP5, CCNL1, ALG2, MEX3B,
ORC5, ALKBH4, MRPS31, ENTPD7, CPM, TNRC18, CHD8, NFIB, CCDC22, JCAD, CYTH2, UBE2D4, SSR1, OPTN, GBA1, TIMM23, EXT2, CYBC1, KDM7A, ATP5MF, TMEM91, ARMC8, CCND3, CACTIN, PTPRU,
ASPSCR1, FOS, EMC9, TP53BP1, TPCN1, ZNF160, RRAGC, UPF2, ADCK1, ABCB8, MEAF6, CYP1B1, PGD, BBS1, PRKCZ, RBM10, COL12A1, LDLRAD4, ATP11A, AVL9, SRC, HPS4, EP300, BIRC7, STK32B,
TBCB, TSPAN15, CORO1C, WBP11, APBB2, EIF2A, TRIP10, ZDHHC14, ZC2HC1A, SUMO2, FBH1, MTOR, PDIA2, EIF2AK2, OSBPL3, NINL, SIRAL2, IFFO2, CYP27A1, TGIF2, BAMBI, RNF220, CARM1, MICA, KDELR3,
KEAP1, SUPT16H, PIK3C2B, ASH2L, MTMR2, VPS25, CTDSPL2, RHNO1, SLC1A3, METAP1, GRM4, DRG1, ATP6V1F, KATNIP, CSNK2A2, GSDMB, FGD1, RHEB, CCM2, ZEB1, PLEKHG2, LMO4, SUPT4H1, ABCD1, DTYMK,
NDUFS1, CLIP2, SF3A2, EPS8L2, RAB5A, PAFAH1B3, RASSF1, NT5C3B, PKN3, TANGO2, TMEM25, HOXB6, PRPSAP2, RCAN1, AGTRAP, SOX13, DGKG, IPO4, EXOC7, OAT, PRKAB1, SCAMP3, C11orf71

Signature: Breast_Thuerigen06_512genes_TGFb
Supplementary Table 2. signature consisting of 512 genes  which was enriched in genes involved in transforming growth factor beta and RAS-mediated signaling pathways  that predicts pCR with a sensitivity of 78%  a specificity of 90%  and an overall accura
